Organism: Danio rerio
Source: Gene Ontology annotations
Aspect: biological process
Evidence codes: IBA biological aspect of ancestor; IEA electronic annotation; IGI genetic interaction; IMP mutant phenotype; ISS sequence or structural similarity

Genes annotated directly (13):
- sulf2a (sulfatase 2a): involved in, IBA; IEA
- trip12 (thyroid hormone receptor interactor 12): acts upstream of or within, IMP PMID:40473626
- atp6ap2 (ATPase H+ transporting accessory protein 2): involved in, IBA
- fgf8a (fibroblast growth factor 8a): acts upstream of or within, IGI with fgf3 PMID:14757644
- rspo1 (R-spondin 1): involved in, ISS
- sulf2b (sulfatase 2b): involved in, IEA
- grk5 (G protein-coupled receptor kinase 5): acts upstream of or within, IMP PMID:19801552
- nlk2 (nemo-like kinase, type 2): acts upstream of or within, IMP PMID:22373574
- caprin2 (caprin family member 2): acts upstream of or within, IMP PMID:18762581
- zranb1b (zinc finger, RAN-binding domain containing 1b): involved in, ISS
- sfrp1a (secreted frizzled-related protein 1a): acts upstream of or within, IGI with sfrp5 PMID:24457098
- fgf3 (fibroblast growth factor 3): acts upstream of or within, IGI with fgf8a PMID:14757644
- crbn (cereblon): involved in, IBA

Further genes annotated to more specific terms (34):
adnpb, amer1, csnk1da, csnk1db, csnk1g1, csnk1g2a, dvl3a, fam53b, fto, gid8a, gid8b, gpc3, gpc5c, hwa, lbx2, lgr4, lypd6, nphp4, nrarpa, nrarpb, nup62l, ppm1aa, ppm1ab, ppm1bb, rnf146,
rnf25, rspo3, tmem198aa, tmem198ab, tnksb, tpbg1b, vangl2, wnt5b, wnt8a

GO term: positive regulation of Wnt signaling pathway
Any process that activates or increases the frequency, rate or extent of Wnt signal transduction.
Identifier: GO:0030177
Synonyms: positive regulation of frizzled signaling pathway; positive regulation of frizzled signalling pathway; positive regulation of Wnt receptor signaling pathway; positive regulation of Wnt receptor signalling pathway; positive regulation of Wnt-activated signaling pathway; up regulation of frizzled signaling pathway
Parent terms: is a positive regulation of signal transduction; is a regulation of Wnt signaling pathway
Regulates: positively regulates Wnt signaling pathway
Child terms with annotated genes: positive regulation of canonical Wnt signaling pathway (31); positive regulation of non-canonical Wnt signaling pathway (7)
